# NKT

Organism: Homo sapiens
Source: xCell

Signature 1 from NOVERSHTERN (9):
S100B, BEST1, RARA, DOLK, TP53TG5, GMIP, PHKG1, CASP5, GSG1

Signature 2 from NOVERSHTERN (12):
- IL17B (interleukin 17B)
- GMIP (GEM interacting protein)
- PHKG1 (phosphorylase kinase catalytic subunit gamma 1)
- SGCA (sarcoglycan alpha)
- TP53TG5 (TP53 target 5)
- RARA (retinoic acid receptor alpha)
- S100B (S100 calcium binding protein B)
- AMBN (ameloblastin)
- L1TD1 (LINE1 type transposase domain containing 1)
- CASP5 (caspase 5)
- TCOF1 (treacle ribosome biogenesis factor 1)
- BEST1 (bestrophin 1)

Signature 3 from NOVERSHTERN (10):
RARA, GEMIN7, ARPC1A, KLHL26, PMFBP1, L1TD1, TP53TG5, PHKG1, GSG1, BEST1
